Term: beta-ketothiolase deficiency
Species: Homo sapiens
Database: DISEASES (Jensen lab), knowledge channel; confidence from 1 to 5
Description: An amino acid metabolic disorder characterized by inability to process isoleucine and ketones, has symptom recurrent ketoacidotic attacks in infancy marked by vomiting, lethargy, dehydration, and seizures, and has material basis in mutation in the ACAT1 gene of chromosome 11q22.3 responsible for producing the ACAT1 enzyme in mitochondria, which processes isoleucine and ketones.
Identifier: DOID:14723
Synonyms: 2-alpha-methyl-3-hydroxybutyricacidemia; 2-methyl-3-hydroxybutyric acidemia; 2-methyl-3-hydroxybutyricacidemia; 3-alpha-ketothiolase deficiency; 3-Alpha-Ktd Deficiency; 3-Alpha-Oxothiolase Deficiency
Parent terms: is a autosomal recessive disease; is a amino acid metabolic disorder

Genes annotated directly (1):
- ACAT1 (acetyl-CoA acetyltransferase 1): confidence 5, MedlinePlus
